# Endothelial cell, Microvessel

Organism: Mus musculus
Source: CellMarker 2.0
Tissue: Microvessel
Condition: normal

Marker genes (15):
- Mki67 (antigen identified by monoclonal antibody Ki 67): experiment (PMID 35021856)
- Npr3 (natriuretic peptide receptor 3): experiment (PMID 35021856)
- Stab2 (stabilin 2): experiment (PMID 35021856)
- Pglyrp1 (peptidoglycan recognition protein 1): experiment (PMID 35021856)
- Gata4 (GATA binding protein 4): experiment (PMID 35021856)
- Aqp7 (aquaporin 7): experiment (PMID 35021856)
- Fabp4 (fatty acid binding protein 4, adipocyte): experiment (PMID 35021856)
- Slc2a1 (solute carrier family 2 (facilitated glucose transporter), member 1): experiment (PMID 35021856)
- Pbx1 (pre B cell leukemia homeobox 1): experiment (PMID 35021856)
- Oit3 (oncoprotein induced transcript 3): experiment (PMID 35021856)
- Foxf1 (forkhead box F1): experiment (PMID 35021856)
- Actb (actin, beta): experiment (PMID 35021856)
- Aqp1 (aquaporin 1): experiment (PMID 35021856)
- Foxq1 (forkhead box Q1): experiment (PMID 35021856)
- Top2a (topoisomerase (DNA) II alpha): experiment (PMID 35021856)

Cell Ontology: CL:0000115
Papers: Single-Cell Transcriptome Analysis Reveals Embryonic Endothelial Heterogeneity at Spatiotemporal Level and Multifunctions of MicroRNA-126 in Mice. Arteriosclerosis, thrombosis, and vascular biology 2022 (PMID 35021856)
